# AIKO-150

Organism: Homo sapiens
Source: DGIdb

Targets (4):
- OPN4 (opsin 4): TTD
- OPRD1 (opioid receptor delta 1): TTD
- OPRK1 (opioid receptor kappa 1): TTD
- OPRM1 (opioid receptor mu 1): TdgClinicalTrial
